Organism: Homo sapiens
Source: Harmonizome dataset DisGeNET Gene-Disease Associations
Set type: disease
Association: gene-disease associations curated from genetic association studies
Measurement: genetic association by data aggregation from genome-wide association and other genetic association studies

Genes (7):
CASP1 IL1B MMP13 NLRP3 S100A12 SUCNR1 VEGFA

Set: Mooren'S Ulcer
Link: https://www.disgenet.org/browser/0/1/0/C0155072
